# Esrrb (estrogen related receptor, beta)

Organism: Mus musculus
Source: TransmiR v3, ChIP-seq

Level 1: binding at a predicted promoter (271):
mmu-mir-101c, mmu-mir-106b, mmu-mir-107, mmu-mir-1191a, mmu-mir-1195, mmu-mir-1197, mmu-mir-12178, mmu-mir-12180, mmu-mir-12182, mmu-mir-12185, mmu-mir-12186, mmu-mir-12188, mmu-mir-12190, mmu-mir-12191, mmu-mir-12192, mmu-mir-12193, mmu-mir-12194, mmu-mir-12196, mmu-mir-12197, mmu-mir-12201, mmu-mir-12202, mmu-mir-12203, mmu-mir-12205, mmu-mir-12206, mmu-mir-1231,
mmu-mir-124-1, mmu-mir-124b, mmu-mir-126a, mmu-mir-126b, mmu-mir-1271, mmu-mir-129-1, mmu-mir-132, mmu-mir-133a-1, mmu-mir-135b, mmu-mir-137, mmu-mir-138-2, mmu-mir-142a, mmu-mir-146b, mmu-mir-150, mmu-mir-152, mmu-mir-15a, mmu-mir-16-1, mmu-mir-17, mmu-mir-181c, mmu-mir-181d, mmu-mir-187, mmu-mir-188, mmu-mir-1893, mmu-mir-18a, mmu-mir-1905,
mmu-mir-190a, mmu-mir-1928, mmu-mir-1932, mmu-mir-1942, mmu-mir-1945, mmu-mir-1946b, mmu-mir-1963, mmu-mir-196b, mmu-mir-1970c, mmu-mir-1983, mmu-mir-19a, mmu-mir-19b-1, mmu-mir-1a-2, mmu-mir-203b, mmu-mir-204, mmu-mir-20a, mmu-mir-211, mmu-mir-212, mmu-mir-218-2, mmu-mir-219a-1, mmu-mir-219b, mmu-mir-21a, mmu-mir-21c, mmu-mir-22, mmu-mir-25,
mmu-mir-26a-1, mmu-mir-290b, mmu-mir-292b, mmu-mir-297a-2, mmu-mir-297a-3, mmu-mir-297a-4, mmu-mir-297b, mmu-mir-297c, mmu-mir-299a, mmu-mir-3057, mmu-mir-3059, mmu-mir-3074-2, mmu-mir-3075, mmu-mir-3078, mmu-mir-3079, mmu-mir-3083, mmu-mir-3083b, mmu-mir-3085, mmu-mir-3086, mmu-mir-3089, mmu-mir-3093, mmu-mir-3103, mmu-mir-323, mmu-mir-326, mmu-mir-329,
mmu-mir-342, mmu-mir-3473c, mmu-mir-361, mmu-mir-362, mmu-mir-379, mmu-mir-380, mmu-mir-3968, mmu-mir-411, mmu-mir-466a, mmu-mir-466b-1, mmu-mir-466b-2, mmu-mir-466b-3, mmu-mir-466b-4, mmu-mir-466b-5, mmu-mir-466b-6, mmu-mir-466b-7, mmu-mir-466b-8, mmu-mir-466c-1, mmu-mir-466c-2, mmu-mir-466c-3, mmu-mir-466d, mmu-mir-466e, mmu-mir-466f-1, mmu-mir-466f-2, mmu-mir-466f-3,
mmu-mir-466g, mmu-mir-466h, mmu-mir-466l, mmu-mir-466m, mmu-mir-466n, mmu-mir-466o, mmu-mir-466p, mmu-mir-467a-1, mmu-mir-467a-10, mmu-mir-467a-2, mmu-mir-467a-3, mmu-mir-467a-4, mmu-mir-467a-5, mmu-mir-467a-6, mmu-mir-467a-7, mmu-mir-467a-8, mmu-mir-467a-9, mmu-mir-467b, mmu-mir-467c, mmu-mir-467d, mmu-mir-467e, mmu-mir-486a, mmu-mir-497b, mmu-mir-499, mmu-mir-500,
mmu-mir-501, mmu-mir-505, mmu-mir-5104b, mmu-mir-5106, mmu-mir-5118, mmu-mir-5119, mmu-mir-5124a, mmu-mir-5126, mmu-mir-5129, mmu-mir-5135, mmu-mir-5136, mmu-mir-532, mmu-mir-5615-1, mmu-mir-5620, mmu-mir-5627, mmu-mir-5709, mmu-mir-6236, mmu-mir-6347, mmu-mir-6352, mmu-mir-6358, mmu-mir-6365, mmu-mir-6368, mmu-mir-6369, mmu-mir-6376, mmu-mir-6378,
mmu-mir-6385, mmu-mir-6402, mmu-mir-6409, mmu-mir-6420, mmu-mir-6537, mmu-mir-6546, mmu-mir-669a-1, mmu-mir-669a-10, mmu-mir-669a-11, mmu-mir-669a-12, mmu-mir-669a-2, mmu-mir-669a-3, mmu-mir-669a-4, mmu-mir-669a-5, mmu-mir-669a-6, mmu-mir-669a-7, mmu-mir-669a-8, mmu-mir-669a-9, mmu-mir-669b, mmu-mir-669c, mmu-mir-669d, mmu-mir-669d-2, mmu-mir-669e, mmu-mir-669f, mmu-mir-669g,
mmu-mir-669h, mmu-mir-669i, mmu-mir-669j, mmu-mir-669k, mmu-mir-669l, mmu-mir-669m-1, mmu-mir-669m-2, mmu-mir-669o, mmu-mir-669p-1, mmu-mir-669p-2, mmu-mir-6769b, mmu-mir-688, mmu-mir-690, mmu-mir-6918, mmu-mir-6927, mmu-mir-6929, mmu-mir-6935, mmu-mir-6939, mmu-mir-695, mmu-mir-6957, mmu-mir-6969, mmu-mir-6977, mmu-mir-698, mmu-mir-6995, mmu-mir-7002,
mmu-mir-7004, mmu-mir-701, mmu-mir-7011, mmu-mir-7012, mmu-mir-7022, mmu-mir-7027, mmu-mir-7040, mmu-mir-7045, mmu-mir-7047, mmu-mir-7048, mmu-mir-7055, mmu-mir-706, mmu-mir-707, mmu-mir-7072, mmu-mir-7085, mmu-mir-7088, mmu-mir-718, mmu-mir-7221, mmu-mir-7223, mmu-mir-7229, mmu-mir-7235, mmu-mir-7239, mmu-mir-7240, mmu-mir-758, mmu-mir-760,
mmu-mir-762, mmu-mir-7658, mmu-mir-7671, mmu-mir-8091, mmu-mir-8099-1, mmu-mir-8105, mmu-mir-8109, mmu-mir-8111, mmu-mir-8116, mmu-mir-8120, mmu-mir-873a, mmu-mir-876, mmu-mir-879, mmu-mir-9-1, mmu-mir-9-2, mmu-mir-9-3, mmu-mir-92a-1, mmu-mir-93, mmu-mir-935, mmu-mir-9b-1, mmu-mir-9b-2

Level 2: binding at a promoter supported by high-throughput data (447):
mmu-mir-1306, mmu-mir-6926, mmu-mir-3087, mmu-mir-15b, mmu-mir-7030, mmu-mir-3473e, mmu-mir-7044, mmu-mir-7026, mmu-mir-7021, mmu-mir-7078, mmu-mir-295, mmu-mir-3112, mmu-mir-7660, mmu-mir-5113, mmu-mir-6958, mmu-mir-26a-2, mmu-mir-3094, mmu-mir-8101, mmu-mir-103-1, mmu-mir-7019, mmu-mir-8098, mmu-mir-7084, mmu-mir-7090, mmu-mir-3097, mmu-mir-7657,
mmu-mir-30c-1, mmu-mir-7682, mmu-mir-6387, mmu-mir-7063, mmu-mir-5619, mmu-mir-294, mmu-mir-6942, mmu-mir-1933, mmu-mir-302a, mmu-mir-425, mmu-mir-1955, mmu-mir-6944, mmu-mir-486b, mmu-mir-3068, mmu-mir-106a, mmu-mir-1960, mmu-mir-7647, mmu-mir-3618, mmu-mir-6915, mmu-mir-5616, mmu-mir-1291, mmu-mir-5618, mmu-mir-7036b, mmu-mir-210, mmu-mir-3076,
mmu-mir-5621, mmu-mir-7008, mmu-mir-3064, mmu-mir-3620, mmu-mir-7119, mmu-mir-7068, mmu-mir-7675, mmu-mir-153, mmu-mir-5122, mmu-mir-6990, mmu-mir-33, mmu-mir-1950, mmu-mir-664, mmu-mir-6968, mmu-mir-6904, mmu-mir-8104, mmu-mir-7015, mmu-mir-5132, mmu-mir-6986, mmu-mir-8108, mmu-mir-191, mmu-mir-6399, mmu-mir-6353, mmu-mir-6391, mmu-mir-8112,
mmu-mir-423, mmu-mir-6955, mmu-mir-330, mmu-mir-34b, mmu-mir-1190, mmu-mir-1943, mmu-mir-7659, mmu-mir-7079, mmu-mir-7006, mmu-mir-449c, mmu-mir-5617, mmu-mir-290a, mmu-mir-7083, mmu-mir-7061, mmu-mir-6976, mmu-mir-7225, mmu-mir-1949, mmu-mir-363, mmu-mir-23b, mmu-mir-6989, mmu-mir-7673, mmu-mir-3102, mmu-mir-8092, mmu-mir-9768, mmu-mir-339,
mmu-mir-6994, mmu-mir-1896, mmu-mir-687, mmu-mir-302c, mmu-mir-704, mmu-mir-3091, mmu-mir-1668, mmu-mir-721, mmu-mir-5131, mmu-mir-6931, mmu-mir-29c, mmu-mir-6902, mmu-mir-6998, mmu-mir-7687, mmu-mir-1981, mmu-mir-5100, mmu-mir-155, mmu-mir-133a-2, mmu-mir-6921, mmu-mir-7005, mmu-mir-7669, mmu-mir-7024, mmu-mir-877, mmu-mir-200a, mmu-mir-1894,
mmu-mir-2137, mmu-mir-6919, mmu-mir-7226, mmu-mir-6932, mmu-mir-6335, mmu-mir-3473g, mmu-mir-8090, mmu-mir-19b-2, mmu-mir-6913, mmu-mir-6961, mmu-mir-6896, mmu-mir-7665, mmu-mir-7648, mmu-mir-103-2, mmu-mir-7116, mmu-mir-7016, mmu-mir-185, mmu-mir-96, mmu-mir-3063, mmu-mir-6898, mmu-mir-7075, mmu-mir-3101, mmu-mir-3535, mmu-mir-7042, mmu-mir-139,
mmu-mir-7033, mmu-mir-429, mmu-mir-5622, mmu-mir-6908, mmu-mir-6538, mmu-mir-7667, mmu-mir-345, mmu-mir-1930, mmu-mir-26b, mmu-mir-574, mmu-mir-7670, mmu-mir-7046, mmu-mir-744, mmu-mir-6901, mmu-mir-7077, mmu-mir-1968, mmu-mir-350, mmu-mir-7001, mmu-mir-3082, mmu-mir-1902, mmu-mir-28a, mmu-mir-8093, mmu-mir-6970, mmu-mir-8118, mmu-mir-1927,
mmu-mir-340, mmu-mir-2139, mmu-mir-92b, mmu-mir-678, mmu-mir-1958, mmu-mir-183, mmu-mir-5625, mmu-mir-7028, mmu-mir-7087, mmu-mir-31, mmu-mir-1936, mmu-mir-219c, mmu-mir-7052, mmu-mir-6975, mmu-mir-24-1, mmu-mir-7036a, mmu-mir-203, mmu-mir-7118, mmu-mir-5133, mmu-mir-8097, mmu-mir-193a, mmu-mir-6959, mmu-mir-491, mmu-mir-1839, mmu-mir-7023,
mmu-mir-3092, mmu-mir-6965, mmu-mir-7082, mmu-mir-1929, mmu-mir-3474, mmu-mir-7053, mmu-mir-3095, mmu-mir-6920, mmu-mir-6966, mmu-mir-128-1, mmu-mir-5125, mmu-mir-7650, mmu-mir-872, mmu-mir-7651, mmu-mir-7034, mmu-mir-7029, mmu-mir-6962, mmu-mir-7661, mmu-mir-5128, mmu-mir-5123, mmu-mir-6938, mmu-mir-7060, mmu-mir-92a-2, mmu-mir-719, mmu-mir-27a,
mmu-mir-7674, mmu-mir-30d, mmu-mir-6936, mmu-mir-692-1, mmu-mir-1907, mmu-mir-6539, mmu-mir-6953, mmu-mir-7037, mmu-mir-302b, mmu-mir-1938, mmu-mir-34c, mmu-mir-8106, mmu-mir-6400, mmu-mir-24-2, mmu-mir-7655, mmu-mir-697, mmu-mir-320, mmu-mir-449a, mmu-mir-6997, mmu-mir-449b, mmu-mir-693, mmu-mir-1a-1, mmu-mir-6950, mmu-mir-5134, mmu-mir-3067,
mmu-mir-30e, mmu-mir-702, mmu-mir-6912, mmu-mir-6922, mmu-mir-6899, mmu-mir-3084-1, mmu-mir-7009, mmu-mir-677, mmu-mir-6947, mmu-mir-3069, mmu-mir-5098, mmu-mir-7054, mmu-mir-1957a, mmu-mir-7224, mmu-mir-1934, mmu-mir-378a, mmu-mir-291a, mmu-mir-6392, mmu-mir-99b, mmu-mir-186, mmu-mir-7212, mmu-mir-149, mmu-mir-6979, mmu-mir-686, mmu-mir-3108,
mmu-mir-7074, mmu-mir-6993, mmu-mir-5130, mmu-mir-32, mmu-mir-700, mmu-mir-7064, mmu-mir-717, mmu-mir-7003, mmu-mir-3062, mmu-mir-1895, mmu-mir-5624, mmu-mir-7238, mmu-mir-6934, mmu-mir-6941, mmu-let-7e, mmu-mir-3058, mmu-mir-7662, mmu-mir-292a, mmu-mir-3113, mmu-mir-6925, mmu-mir-6937, mmu-mir-1966, mmu-mir-101b, mmu-mir-6930, mmu-mir-1956,
mmu-mir-7666, mmu-mir-7237, mmu-mir-1931, mmu-mir-7039, mmu-mir-7668, mmu-mir-8094, mmu-mir-200b, mmu-mir-6988, mmu-mir-6956, mmu-mir-182, mmu-mir-30a, mmu-mir-3077, mmu-mir-7a-1, mmu-mir-7663, mmu-mir-6940, mmu-mir-7115, mmu-mir-761, mmu-mir-598, mmu-mir-6903, mmu-mir-1947, mmu-mir-6905, mmu-mir-6910, mmu-mir-302d, mmu-mir-6541, mmu-mir-7041,
mmu-mir-6952, mmu-mir-8102, mmu-let-7f-2, mmu-mir-1843a, mmu-mir-6897, mmu-mir-7092, mmu-mir-7070, mmu-mir-1892, mmu-mir-6963, mmu-mir-18b, mmu-mir-2861, mmu-mir-5101, mmu-mir-6967-2, mmu-mir-343, mmu-mir-7664, mmu-mir-5114, mmu-mir-6907, mmu-mir-1b, mmu-mir-20b, mmu-mir-8100, mmu-mir-7035, mmu-mir-7b, mmu-mir-293, mmu-mir-7013, mmu-mir-6951,
mmu-mir-6945, mmu-mir-5623, mmu-mir-148a, mmu-mir-1249, mmu-mir-7000, mmu-mir-7227, mmu-mir-6900, mmu-mir-6943, mmu-mir-30c-2, mmu-mir-3073a, mmu-mir-6954, mmu-mir-331, mmu-mir-23a, mmu-mir-3547, mmu-mir-7089, mmu-mir-8107, mmu-mir-7073, mmu-mir-7231, mmu-let-7g, mmu-mir-1843b, mmu-mir-7652, mmu-mir-3473a, mmu-mir-3967, mmu-mir-3569, mmu-mir-8114,
mmu-mir-6407, mmu-mir-29b-2, mmu-mir-7032, mmu-mir-3960, mmu-mir-7059, mmu-mir-7071, mmu-mir-7017, mmu-mir-7038, mmu-mir-6374, mmu-mir-140, mmu-mir-6916, mmu-mir-3061, mmu-mir-367, mmu-mir-7051, mmu-mir-5710, mmu-mir-7066, mmu-mir-6996, mmu-mir-3098, mmu-mir-7117, mmu-mir-7677, mmu-mir-6999, mmu-mir-3109, mmu-mir-1967, mmu-mir-291b, mmu-mir-6967-1,
mmu-mir-27b, mmu-mir-6914, mmu-mir-7049, mmu-mir-7031, mmu-mir-98, mmu-mir-207, mmu-mir-16-2, mmu-mir-705, mmu-mir-1903, mmu-mir-6933, mmu-mir-1898, mmu-mir-1951, mmu-mir-6911, mmu-mir-6345, mmu-mir-6371, mmu-mir-6917, mmu-mir-151, mmu-mir-7578, mmu-mir-6928, mmu-mir-7081, mmu-mir-1192, mmu-mir-6384, mmu-mir-7654, mmu-mir-709, mmu-mir-3060,
mmu-mir-101a, mmu-mir-7653, mmu-mir-1982, mmu-mir-7243, mmu-mir-3473d, mmu-mir-6948, mmu-mir-6964, mmu-mir-546, mmu-mir-6516, mmu-mir-3971, mmu-mir-7236, mmu-mir-124-3, mmu-mir-6946, mmu-mir-7219, mmu-mir-130a, mmu-let-7i, mmu-mir-125a, mmu-mir-3084-2, mmu-mir-6403, mmu-mir-6971, mmu-mir-6909, mmu-mir-7065
